Organism: Mus musculus
Source: Enrichr library MGI Mammalian Phenotype 2017
Set type: genes associated with a phenotype

Genes (60):
Aars1 Aifm1 Akap12 Apln Aplnr Aqp1 Asph Ate1 Cacna1c Casq2 Crhr2 Des Dmd Dmpk Dnm1l Eif4ebp1 Epor Epo Esrrg Gja1 Glrx3 Gnao1 Hcn1 Hcn3 Hdac2
Hprt1 Il6st KCNE1B Kcnip2 Kcnj3 Kcnj8 Kras Lep Maoa Mmp9 mt-Co1 Mybpc3 Myh10 Myh6 Myl2 Mylk3 Nkx2-5 Nos3 Pax3 Pla2g5 Plce1 Pln Ppara Ryr2 Scn1a
Scn3b Scn5a Sphk1 Srsf10 Timp4 Tnnt2 Trpm2 Ttn Vdr Zfpm2

Gene list: MP:0004215 abnormal myocardial fiber physiology
